Gene set: RBBP8
Organism: Homo sapiens
Source: Harmonizome dataset MSigDB Cancer Gene Co-expression Modules
Set type: co-expressed gene
Association: gene-gene associations by co-expression of genes across collections of microarray samples
Measurement: gene expression by microarray or RNA-seq
retinoblastoma binding protein 8. The protein encoded by this gene is a ubiquitously expressed nuclear protein. It is found among several proteins that bind directly to retinoblastoma protein, which regulates cell proliferation. This protein complexes with transcriptional co-repressor CTBP. It is also associated with BRCA1 and is thought to modulate the functions of BRCA1 in transcriptional regulation, DNA repair, and/or cell cycle checkpoint control. It is suggested that this gene may itself be a tumor suppressor acting in the same pathway as BRCA1. Three transcript variants encoding two different isoforms have been found for this gene. More transcript variants exist, but their full-length natures have not been determined. [provided by RefSeq, Jul 2008] (NCBI Entrez Gene Database, 5932)
Link: http://www.broadinstitute.org/gsea/msigdb/cards/MORF_RBBP8

Genes (212):
ADAM15, NDST1, GSK3B, FCHO1, SLC5A2, RERE, GRIK5, GTF2H3, NCKIPSD, KYAT1, IGSF9B, KRT86, CYP2A6, TSPO2, HOXD4, TUBGCP4, MT4, MUSK, IL13, SEZ6L, ZNF592, PVT1, FRYL, HTR4, BMS1,
JRK, NRTN, SLC6A7, ENTREP1, RFC1, ST13, RANBP2, ARSL, ATRX, PAFAH1B1, IRF2, CLPX, CSTF3, CRYAA, SRRT, PIK3CB, HSPB2, CDK13, EIF5B, CAMK2G, GRIP2, TMEM11, MC2R, IKBKE, SLC2A1,
PIGB, FUT6, CLOCK, SPEF1, ADAMTSL2, ECE2, CHD3, ITPR2, CRCP, PPP5C, ZBTB11, CRHR2, PEX6, MYC, LBP, CYP11A1, CYP19A1, IQGAP2, PAIP2B, RASSF1, PKMYT1, PCBP3, ATP6V1B1, NUDT3, TNKS,
ERCC2, MYO9B, IKZF1, EXTL3, PAX8, BTD, CCKAR, ZNF710, HTR7, ESR1, TBX5, SIK3, MGAT1, DKK4, PMF1, SH2B1, STK17A, GPR35, HAUS5, ATP6V0A2, CEP135, FANCG, MFN2, INPP5E, PAXIP1,
CDK5R1, GNPAT, PIGR, LSM1, SLC12A4, ANKRD12, TAF2, ALDOC, PHF21A, FDXR, SLC6A9, CRYBA4, IMPA1, TLN2, SSTR5, AGER, ROCK1, BAHD1, LOC166994, SMC5, LSM12, CD8B, BRD1, NFRKB, TM4SF5,
SFSWAP, UGT2B15, SLC30A1, TBC1D22A, SLC24A1, TMEM94, PLIN3, PRSS16, SLC4A3, DAPK2, SIX3, AANAT, GPATCH8, DPT, NEURL1, HSD17B3, LAIR1, PLEKHB1, RBBP8, PHB1, TTI1, ENTREP3, LTK, ARC, GLE1,
IPCEF1, DDX11, NFYB, CLP1, ZKSCAN3, DGCR11, EML3, PML, PAX9, NEK9, ZNF500, COLQ, PMS1, HNRNPL, PARVB, LEPROTL1, WDR62, RUNX1, TNFRSF25, KANK2, DOK1, KIFC3, IRF2BP1, SLC22A24, CHD9,
CMA1, MSX1, F7, PSMF1, DPYSL4, SLC25A11, RWDD3, SS18, BCL2, ITIH4, JAK3, SLC30A3, PCGF1, LMO1, SLC13A2, MPP2, CPSF4, AQP5, KLHL18, AFF2, GSTM5, RBM8A, RAP1A, MMP25, RPS6KB2,
ADCYAP1, B4GALT3, KRT33A, BPHL, TCOF1, TAF5L, SLC16A5, AMFR, KAT8, MTX1, CAMK2B, AGPS
